# HFE-transferrin receptor complex

Organism: Canis lupus familiaris
Source: Gene Ontology annotations
Aspect: cellular component
Evidence codes: IBA biological aspect of ancestor; IEA electronic annotation

A protein complex containing at least HFE and a transferrin receptor (either TFR1/TFRC or TFR2), proposed to play a role in the sensing of transferrin-bound Fe (Fe2-Tf) on the plasma membrane to regulate hepcidin transcription.

Genes annotated directly (4):
- B2M (beta-2-microglobulin): part of, IEA
- HFE (homeostatic iron regulator): part of, IEA
- HJV (hemojuvelin BMP co-receptor): part of, IBA
- TFR2 (transferrin receptor 2): part of, IEA

Identifier: GO:1990712
Parent terms: is a plasma membrane signaling receptor complex
